Organism: Saccharomyces cerevisiae
Source: YeastEnrichr library GO Molecular Function 2018
Set type: genes annotated to a Gene Ontology molecular function

Genes (10):
HSV2, OSH6, RGD1, CDC3, CCZ1, CDC10, MON1, CDC11, TFB1, CDC12

Set: phosphatidylinositol-5-phosphate binding (GO:0010314)
